Organism: Homo sapiens
Source: Enrichr library DepMap WG CRISPR Screens Broad CellLines 2019
Set type: genes whose CRISPR knockout reduces the fitness of a cancer cell line
Resource: https://depmap.org/

Genes (380):
DHX29, CIRSR, TFAP4, GATC, CEP135, VPS72, NDUFC1, ARID2, CHCHD3, MT1X, NDUFB5, CHRND, CDC42SE1, EFR3A, NCDN, ANKS6, RFC1, ECSIT, ATP2B1, MSL1, TIMMDC1, MTCH2, CYB5B, PAXIP1, ZC3H13,
RMND5A, GUCA2A, ZFP36L1, KRTAP10-9, WBP1L, APC, NDUFC2, SLC2A1, C8orf33, IBA57, TBC1D28, SLC31A1, RBM18, CDK8, MRPL1, FOXK1, SMARCA4, IREB2, TFB1M, COA4, MTRF1L, TBL1XR1, CARS2, MT2A, XYLT2,
TRIM49C, TRIP12, MTF1, SLC39A10, RRAGC, CAMLG, CLPX, TMEM82, CLUH, UBE2K, HTRA2, FOXRED1, MRPL37, CCDC12, COXFA4, NDUFAF4, NARS2, UROS, KLF5, WBP4, NFE2L2, XPOT, RHEB, NGDN, FDX1,
WRAP73, ZNF335, UXS1, SLC33A1, CWC25, ANKRD11, SPDYE1, MIMS1, PEX1, MED16, PCNT, ADAT3, FBXO42, TSC22D2, CWF19L1, GLRX3, TRAF2, NDUFS8, EPC2, MRPL24, TMEM127, UQCC2, GTF2F1, BIRC6, TEPSIN,
TRNP1, FDX2, NDUFB2, GTPBP10, GIGYF2, POLQ, NISCH, HAX1, USP1, DPF2, GTF3C3, DMAC1, ZNHIT1, CEP97, BIRC2, YTHDF2, DDX28, NDUFB3, TADA1, MTX2, MT1F, LINC02875, ATP5MG, PPP6R3, PYURF,
HCRTR1, C19orf25, SLF1, YPEL1, IMMP2L, ZNF506, RANBP1, CAB39, IQGAP1, SIVA1, ASF1B, KMT2D, MRM2, YBEY, HAPLN2, MRPL58, NUBPL, CAND1, PTCD1, GABPB1, NFU1, ERBB3, TMEM242, RFFL, SLBP,
TRUB2, COA5, PTDSS1, DNM1, SGCE, NSUN4, TMEM41A, MEX3A, ATP5PO, MRPL30, FBXW11, CERCAM, NDUFS3, OST4, PXN, RIF1, DHX35, TMCO6, WDR48, RPL13A, MRPS30, SGPP1, PGPEP1, OPA1, LIMS1,
NDUFA3, NBPF15, CCDC144A, UBE2O, METTL23, NUP58, RAC3, MED25, DPH5, RASGRP2, CLPP, FRG1, DLG4, MRPL46, SUPT3H, MRPL44, PTAR1, TRMT10C, YME1L1, RBX1, SLC30A9, PRODH, INO80B, COX4I1, FLII,
DDN, CLPB, RHPN1, CDC25B, HMBS, STRA13, SPRING1, KIDINS220, MRPS2, SACK1H, TOMM70, RPUSD3, PUM1, LTBP3, MRPL22, AMBRA1, NDUFB9, NDUFA10, TBP, PCNX3, COX14, NDUFS7, MRPS28, MTIF2, TBC1D29P,
MRM3, TRIM28, ADAR, TEAD3, LIN54, SNRPA, UBE2S, CHTF18, MIIP, MT1G, LIG3, NDUFAF1, NSMCE4A, MRPL47, NDUFS1, SP2, TVP23C, PAGR1, GPI, CCNC, UBE2C, PBRM1, ACTG1, NDUFB7, DOLPP1,
EIF4E2, DNAAF5, MED31, NDUFV2, NSRP1, SGCA, CSNK1D, ARID1A, COX10, MED27, RRAGA, TRIT1, TIPRL, FUBP1, ESPN, ADNP, FAAP100, CASC3, ATP5F1A, OR2A1, ALG8, FGD5, GADD45GIP1, WWTR1, PITRM1,
NDUFA9, PCSK9, ATP6V0E1, KCTD10, ERBB2, PPME1, RNF31, PIK3CA, WDR83, AAR2, VPS16, SETD5, UBA6, ZNF511, ZC3H4, GON4L, NCOA4, COX11, NOA1, COX18, UTP6, REXO2, POLG, COQ7, DNMT1,
FECH, C19orf38, KIF20A, LARP1, BRPF1, NME6, SSB, TIMM17A, TIAL1, EAF1, MTG1, HSPA13, MTRFR, KLF7, JPH4, COG6, LIN52, CHLSN, DDRGK1, BRAT1, KPNA6, TTC7A, ATP5PB, UBE2Z, STX4,
GPHRA, SREBF1, TAF6L, MAEA, NDUFAF6, COA3, POC1A, NSD1, CTTN, PDE12, NDUFAF5, VDAC1, SNRPB2, COA6, SLC35G6, SRRD, CRIPT, IRF2BP2, TRMT6, CCDC6, ZNF169, HNRNPCL1, CORO1C, ARHGEF7, COPS9,
PNISR, KIF22, SCO1, CD2BP2, ACSL3, STXBP3, CDC50A, TADA2B, MTERF3, NDUFA5, NDUFAF7, MTERF4, MPV17L2, COX6A1, MRPL23, ACLY, ATP5PF, RPUSD4, ACTL7A, LAMTOR1, COQ5, TUFM, NKX2-5, LCE1E, DARS2,
SCNM1, RXRA, DPH1, MEMO1, COX19

Gene list: TE-11
